Organism: Homo sapiens
Source: ChEA3 tissue library, adipose
Content: genes co-expressed with the factor in samples of this tissue

Co-expressed genes (300):
ALG10, EXO5, FBXL13, SYNJ2BP-COX16, BMS1, REP15, DUSP19, RP11-495P10.10, FUT4, AC243587.1, HMGN2P5, TMEM231, AC093724.2, CSNK1G1, LINC03124, SVIL2P, MALRD1, RP11-27I1.4, RP11-15B24.5, PRIM2, RNF2, ARHGEF38, ZNF57, RPSAP41, DNAAF19,
RRN3P2, RP11-1277A3.2, RPL23AP53, MRPS31P4, AC092835.2, WASHC2EP, BMS1P7, PARG, H3-7, SMURF2P1, FAM86HP, FAM86FP, RP11-55J15.2, RP11-15H20.8, PRPF18, EIF2AK3, ZNRF2P2, ATE1OSP, RP11-145E5.5, CDX1, RIOX1, SRP54-AS1, RP11-96L14.7, YTHDF3, SORD2P,
CCDC150P1, LRRC37A15P, H3P4, ZNF883, RAB3A, C3orf38, PARGP1, RAET1G, PPP1R2, RP11-478C6.2, HSPA14, ST3GAL1P1, PYY, AC007389.1, LINC00674, RP11-505K9.4, SNAPC1, RP11-111F5.5, BMS1P4, UCHL3, SPTLC1P1, EAF1, DDN, PTCHD3P1, RPL23AP64,
ZNF816, MIPEPP3, RP11-403F21.4, RP11-453E17.3, RP4-614O4.11, ANKRD18CP, RP11-425L10.1, RP11-307N16.6, SNX18P26, CTD-2547E10.6, FAM91A1, CCDC192, AC023908.1, RP11-343C2.9, ZBTB45P1, FAM187A, PDE4DIPP4, ANKFN1, FSIP1, WASHC2FP, GJA9, UBE2Q2P6, SCAMP1, CSPG4P5, FLRT1,
ADAM21, CCL27, RP11-727A23.1, CDIPTOSP, CDC42EP3, DUXAP8, RNY4P13, AC092798.2, ENPP7P4, STRIP1, ALX3, PFN1P3, RP11-697N18.3, RP11-100G15.12, PFN1P6, AC005779.2, EEF1DP2, RP1-37E16.12, LYPD8, RP11-467J12.4, RP11-613H2.1, RFPL1, VMA12, AC004381.8, ERICH6,
RP11-74C1.2, IQCH, RP11-23J9.6, CTNNA2, RP3-454G6.2, KCNK4, RP11-301M17.1, FSTL5, GNRHR, KCNJ13, RP11-404P21.9, CCDC196, RP11-123K3.4, MISFA, KDM8, HNRNPA1P7, CEP164P1, HNRNPCP2, MKRN3, KCNC2, ZNF267, CTD-2666L21.1, RP11-274B21.13, SUGT1P3, RP11-1223D19.1,
UBE2L2, RP13-210D15.4, RPL23AP11, CLVS2, INHCAP, ALPP, XX-FW81066F1.2, GPR79P, RP11-141C7.5, FAM91A3P, RP3-391O22.3, MED6, RP11-343C2.7, RP11-433C9.3, DASS-23B5.1, RP11-403I13.4, MRPL35P3, DEFB109B, KCNJ10, CTD-2207L17.1, TMEM238L, CTD-2313N18.7, RAB40AL, CTXN2, SERTM2,
RP11-6B6.3, SPINK7, RP11-77K12.5, TMEM191C, AC000095.12, CYP4A26P, DPPA2P4, RP11-407P15.1, AKAP17BP, GLUD1P2, GRM5, NBDY, PPP1R2P1, ALPI, AF001550.9, RPS10P14, OR52H2P, CCDC181, CPLX3, RP11-15B24.3, BMS1P17, ZCCHC12, CEACAM20, PDPK2P, C3orf85,
CDH9, RSU1P3, UGT2B17, RP11-65N13.6, H2BP2, TDH, CA7, UBXN8, CATSPERZ, RP11-741G21.1, COX7BP2, RPL13P6, FAM25A, GLUD1P6, HSFY2, LRRC7, RP11-506B6.7, RP11-84A14.6, LCT, HCG22, KRT18P12, RP11-382B18.5, TUNAR, APOA4, RP11-330M2.4,
ENPP7P1, ACMSD, LGALS9DP, SLC39A12, RP11-119D9.4, KCNJ4, MGAM2, ZFP90, CTC-295J13.3, RP11-403I13.9, NR2E3, RP11-43F13.1, RP11-848P1.9, RP11-464D20.2, LMAN1L, RP11-508N22.9, CALML3, PFN1P4, RP11-50E11.2, RP11-1223D19.2, CYP4A27P, RP11-458D21.5, RP3-465N24.5, SMIM2, RP11-454P7.3,
TPTE2P5, NKX6-2, KRTAP5-2, RP11-885B4.2, MRPL42P4, ZNF705A, RPL23AP74, CTD-2285G11.1, RP11-23J9.7, ENPP7P3, BEND3P3, CH17-270A2.2, SI, CHRNA5, RP13-210D15.9, HMGN2P38, TRIM26BP, KRT18P60, RP11-231C14.6, FAM3D, ZP3RP, CTTNBP2NL, RP3-511B24.5, PGBD4P3, RSU1P2,
RP11-586K12.13, SYT16, DEFB109A, CYP2G1P, RP11-672F9.1, RP11-474N8.9, GIMD1, UPK1A, RP11-65B7.2, LY6D, RP11-303G3.6, NBPF5P, RP5-937E21.8, SCN1A, CTD-2331H12.8, PRTG, BMS1P22, RP11-815J4.6, RP11-193F5.4, ALDH3B1, PYY2, LRRC74BNL, AP005242.1, FAM25BP, OR6F1

Transcription factor: HDX (highly divergent homeobox)
